Poland syndrome
Homo sapiens, Enrichr library Rare Diseases AutoRIF Gene Lists

Set type: genes associated with a disease
Resource: https://amp.pharm.mssm.edu/geneshot/

Genes (114):
- ABO (ABO, alpha 1-3-N-acetylgalactosaminyltransferase and alpha 1-3-galactosyltransferase)
- ACE (angiotensin I converting enzyme)
- AFP (alpha fetoprotein)
- AMH (anti-Mullerian hormone)
- APC (APC regulator of Wnt signaling pathway)
- APLN (apelin)
- APOB (apolipoprotein B)
- APP (amyloid beta precursor protein)
- ATM (ATM serine/threonine kinase)
- ATP7A (ATPase copper transporting alpha)
- BAD (BCL2 associated agonist of cell death)
- BCR (BCR activator of RhoGEF and GTPase)
- BDNF (brain derived neurotrophic factor)
- BLM (BLM RecQ like helicase)
- BRCA1 (BRCA1 DNA repair associated)
- BRCA2 (BRCA2 DNA repair associated)
- C2 (complement C2)
- C3 (complement C3)
- C5 (complement C5)
- CA2 (carbonic anhydrase 2)
- CAD (carbamoyl-phosphate synthetase 2, aspartate transcarbamylase, and dihydroorotase)
- CAST (calpastatin)
- CCS (copper chaperone for superoxide dismutase)
- CD14 (CD14 molecule)
- CD19 (CD19 molecule)
- CD28 (CD28 molecule)
- CD34 (CD34 molecule)
- CD4 (CD4 molecule)
- CD40 (CD40 molecule)
- CDA (cytidine deaminase)
- CEL (carboxyl ester lipase)
- CRP (C-reactive protein)
- CSK (C-terminal Src kinase)
- DBP (D-box binding PAR bZIP transcription factor)
- DHCR7 (7-dehydrocholesterol reductase)
- EGF (epidermal growth factor)
- EGFR (epidermal growth factor receptor)
- EPO (erythropoietin)
- FAP (fibroblast activation protein alpha)
- FAS (Fas cell surface death receptor)
- FES (FES proto-oncogene, tyrosine kinase)
- FIP1L1 (factor interacting with PAPOLA and CPSF1)
- FMR1 (fragile X messenger ribonucleoprotein 1)
- FOXP3 (forkhead box P3)
- FTO (FTO alpha-ketoglutarate dependent dioxygenase)
- GAL (galanin and GMAP prepropeptide)
- GDA (guanine deaminase)
- GPI (glucose-6-phosphate isomerase)
- GRM5 (glutamate metabotropic receptor 5)
- GSS (glutathione synthetase)
- HBA1 (hemoglobin subunit alpha 1)
- HLA-DRB1 (major histocompatibility complex, class II, DR beta 1)
- HP (haptoglobin)
- ICAM1 (intercellular adhesion molecule 1)
- IL10 (interleukin 10)
- IL18 (interleukin 18)
- IL6 (interleukin 6)
- INS (insulin)
- ITCH (itchy E3 ubiquitin protein ligase)
- KCNH2 (potassium voltage-gated channel subfamily H member 2)
- KCNQ1 (potassium voltage-gated channel subfamily Q member 1)
- KIT (KIT proto-oncogene, receptor tyrosine kinase)
- LMNA (lamin A/C)
- MAL (mal, T cell differentiation protein (MAL blood group))
- MC4R (melanocortin 4 receptor)
- MLH1 (mutL homolog 1)
- MMP9 (matrix metallopeptidase 9)
- MSH2 (mutS homolog 2)
- MSH6 (mutS homolog 6)
- MTOR (mechanistic target of rapamycin kinase)
- NAV1 (neuron navigator 1)
- NBN (nibrin)
- NF1 (neurofibromin 1)
- NIPBL (NIPBL cohesin loading factor)
- NODAL (nodal growth differentiation factor)
- NPY (neuropeptide Y)
- PAM (peptidylglycine alpha-amidating monooxygenase)
- PDGFRA (platelet derived growth factor receptor alpha)
- PIP (prolactin induced protein)
- POLE (DNA polymerase epsilon, catalytic subunit)
- POMC (proopiomelanocortin)
- PRKN (parkin RBR E3 ubiquitin protein ligase)
- PRL (prolactin)
- PRNP (prion protein (Kanno blood group))
- PTEN (phosphatase and tensin homolog)
- PTER (phosphotriesterase related)
- PTS (6-pyruvoyltetrahydropterin synthase)
- RBP4 (retinol binding protein 4)
- REN (renin)
- RET (ret proto-oncogene)
- RHO (rhodopsin)
- RIDA (reactive intermediate imine deaminase A)
- SARS1 (seryl-tRNA synthetase 1)
- SCD (stearoyl-CoA desaturase)
- SCN5A (sodium voltage-gated channel alpha subunit 5)
- SHBG (sex hormone binding globulin)
- SOX10 (SRY-box transcription factor 10)
- SRC (SRC proto-oncogene, non-receptor tyrosine kinase)
- SRY (sex determining region Y)
- TAT (tyrosine aminotransferase)
- TG (thyroglobulin)
- TGFB1 (transforming growth factor beta 1)
- TLE5 (TLE family member 5, transcriptional modulator)
- TLR4 (toll like receptor 4)
- TNF (tumor necrosis factor)
- TP53 (tumor protein p53)
- TPO (thyroid peroxidase)
- TST (thiosulfate sulfurtransferase)
- TTPA (alpha tocopherol transfer protein)
- VDR (vitamin D receptor)
- VEGFA (vascular endothelial growth factor A)
- VHL (von Hippel-Lindau tumor suppressor)
- VIP (vasoactive intestinal peptide)
- VWF (von Willebrand factor)
